# tRNA 5'-leader removal

Organism: Homo sapiens
Source: Gene Ontology annotations
Aspect: biological process
Evidence codes: IBA biological aspect of ancestor; IDA direct assay; IEA electronic annotation; IGI genetic interaction

Generation of the mature 5'-end of the tRNA, usually via an endonucleolytic cleavage by RNase P.

Genes annotated directly (13):
- RPP25 (ribonuclease P/MRP subunit p25): involved in, IDA PMID:16723659; IDA PMID:30454648; IBA
- POP5 (POP5 ribonuclease P/MRP subunit): involved in, IDA PMID:16723659; IDA PMID:30454648; IEA; IBA
- PRORP (protein only RNase P catalytic subunit): involved in, IBA
- RPP38 (ribonuclease P/MRP subunit p38): involved in, IDA PMID:30454648; IEA; IBA
- POP1 (POP1 ribonuclease P/MRP subunit): involved in, IDA PMID:16723659; IDA PMID:30454648; IEA; IBA
- POP4 (POP4 ribonuclease P/MRP subunit): involved in, IDA PMID:16723659; IDA PMID:30454648; IEA
- RPP14 (ribonuclease P/MRP subunit p14): involved in, IDA PMID:16723659; IDA PMID:30454648; IEA; IBA
- RPP25L (ribonuclease P/MRP subunit p25 like): involved in, IBA
- SSB (small RNA binding exonuclease protection factor La): involved in, IGI with UniProtKB:P87058 PMID:10983981
- POP7 (POP7 ribonuclease P/MRP subunit): involved in, IDA PMID:16723659; IDA PMID:30454648; IEA
- RPP40 (ribonuclease P/MRP subunit p40): involved in, IDA PMID:30454648; IEA; IBA
- RPP30 (ribonuclease P/MRP subunit p30): involved in, IDA PMID:16723659; IDA PMID:30454648
- RPP21 (ribonuclease P subunit p21): involved in, IDA PMID:16723659; IDA PMID:30454648

Complexes and other annotated entities (1):
- Nucleolar ribonuclease P complex: involved in, IDA PMID:30454648

Identifier: GO:0001682
Synonyms: tRNA 5' leader removal
Parent terms: is a tRNA 5'-end processing
